positive regulation of smoothened signaling pathway
Drosophila melanogaster, Gene Ontology annotations

Any process that activates or increases the frequency, rate or extent of smoothened signaling.

Identifier: GO:0045880
Synonyms: positive regulation of hedgehog signaling pathway; positive regulation of hh signaling pathway; positive regulation of smoothened signalling pathway; up regulation of smoothened signaling pathway; up-regulation of smoothened signaling pathway; upregulation of smoothened signaling pathway
Parent terms: is a regulation of smoothened signaling pathway; is a positive regulation of signal transduction
Regulates: positively regulates smoothened signaling pathway
Aspect: biological process
Evidence codes: IBA biological aspect of ancestor; IDA direct assay; IGI genetic interaction; IMP mutant phenotype; IPI physical interaction

Genes annotated directly (45):
- CkIalpha (Casein kinase Ialpha): involved in, IMP PMID:15592457; IMP PMID:15598741; IMP PMID:15616566; IGI with smo PMID:21664578; 1 more
- Gas8 (Growth arrest specific protein 8): involved in, IBA
- Pi4KIIIalpha (Phosphatidylinositol 4-kinase III alpha): involved in, IMP PMID:20643350
- hyx (hyrax): involved in, IGI with ptc PMID:19368795; IGI with ci PMID:19368795; IMP PMID:19368795
- trol (terribly reduced optic lobes): involved in, IGI with hh PMID:12645928
- Pka-C1 (Protein kinase, cAMP-dependent, catalytic subunit 1): involved in, IMP PMID:10529426; IMP PMID:10862750; IDA PMID:15592457; IMP PMID:15616566; 4 more
- Usp7 (Ubiquitin-specific protease 7): involved in, IMP PMID:26120032
- mir-7 (mir-7 stem loop): involved in, IMP PMID:29663653
- CkIIalpha (casein kinase IIalpha): involved in, IMP PMID:20876583
- mir-283 (mir-283 stem loop): involved in, IMP PMID:18493062
- wdb (widerborst): involved in, IMP PMID:19088085
- dlp (dally-like): involved in, IMP PMID:12663920; IMP PMID:14602684; IMP PMID:16630821; IMP PMID:20501592; 1 more
- Rpn13 (Regulatory particle non-ATPase 13): involved in, IGI with Uch-L5 PMID:28992318
- apolpp (apolipophorin): involved in, IMP PMID:15875013
- mir-12 (mir-12 stem loop): involved in, IMP PMID:18493062; IMP PMID:35573695
- aPKC (atypical protein kinase C): involved in, IMP PMID:25349414
- nej (nejire): involved in, IMP PMID:10669739; IGI with ci PMID:9109493
- bam (bag of marbles): involved in, IGI with ptc PMID:29663653
- dco (discs overgrown): involved in, IGI with CkIalpha PMID:25512501
- Gprk2 (G protein-coupled receptor kinase 2): involved in, IMP PMID:17483466; IMP PMID:19850026; IGI with smo PMID:20844016; IMP PMID:22306085; 4 more
- Gprk1 (G protein-coupled receptor kinase 1): involved in, IGI with Gprk2 PMID:19850026
- Rap1 (Rap1 GTPase): involved in, IDA PMID:26481064; IGI with smo PMID:26481064
- mts (microtubule star): involved in, IGI with smo PMID:18245841; IGI with hh PMID:18245841; IMP PMID:19088085
- Usp8 (Ubiquitin specific protease 8): involved in, IGI with smo PMID:22253573; IGI with smo PMID:27746045; IGI with Uch-L5 PMID:28992318
- Sulf1 (Sulfated): involved in, IMP PMID:21806980
- bur (burgundy): involved in, IMP PMID:26120032
- C3G (C3G guanyl-nucleotide exchange factor): involved in, IDA PMID:26481064
- Hipk (Homeodomain interacting protein kinase): involved in, IMP PMID:21628596
- Notum (notum): involved in, IMP PMID:20412775; IGI with dally PMID:22872085
- cno (canoe): involved in, IDA PMID:26481064; IGI with smo PMID:26481064
- dally (division abnormally delayed): involved in, IMP PMID:15963974; IMP PMID:20412775; IMP PMID:22872085; IGI with dlp PMID:23154411; 1 more
- Smurf (SMAD specific E3 ubiquitin protein ligase): involved in, IMP PMID:24302888
- shf (shifted): involved in, IGI with ptc PMID:15691765; IMP PMID:15691765; IMP PMID:15691766; IMP PMID:22383891; 3 more
- Sumo (Small ubiquitin like modifier): involved in, IGI with smo PMID:28195188
- Pka-R1 (Protein kinase, cAMP-dependent, regulatory subunit type 1): involved in, IMP PMID:10409506; IMP PMID:15592457; IMP PMID:15616566; IMP PMID:25512501
- Su(var)2-10 (Suppressor of variegation 2-10): involved in, IGI with smo PMID:27746045; IMP PMID:28195188
- Sxl (Sex lethal): involved in, IDA PMID:16207758
- mRNA-cap (mRNA-capping-enzyme): involved in, IMP PMID:28588207
- gish (gilgamesh): involved in, IMP PMID:27280464
- par-6 (par-6): involved in, IMP PMID:25349414
- Tnpo (Transportin): involved in, IMP PMID:24413177; IPI with ci PMID:31279575
- Uch-L5 (Ubiquitin carboxy-terminal hydrolase L5): involved in, IMP PMID:28992318
- tws (twins): involved in, IMP PMID:21730325
- lwr (lesswright): involved in, IGI with ptc PMID:27013244; IGI with smo PMID:27746045; IMP PMID:28195188
- Ubr3 (Ubr3 ubiquitin ligase): involved in, IMP PMID:27195754
